regulation of neuron maturation
Homo sapiens, Gene Ontology annotations

Any process that modulates the frequency, rate or extent of neuron maturation, the process leading to the attainment of the full functional capacity of a neuron. This process is independent of morphogenetic change.

Identifier: GO:0014041
Parent terms: is a regulation of neuron differentiation; is a regulation of cell maturation
Regulates: regulates neuron maturation
Child terms with annotated genes: positive regulation of neuron maturation (1); negative regulation of neuron maturation (2); regulation of neuron remodeling (1)
Aspect: biological process
Evidence codes: IMP mutant phenotype

Genes annotated directly (1):
- LRRK2 (leucine rich repeat kinase 2): involved in, IMP PMID:21168496

Further genes annotated to more specific terms (3):
- BCL11A (BCL11 transcription factor A)
- EDNRB (endothelin receptor type B)
- MAP3K13 (mitogen-activated protein kinase kinase kinase 13)
